GO term: actin polymerization-dependent cell motility
Species: Canis lupus familiaris
Database: Gene Ontology annotations
Description: A process involved in the controlled movement of a bacterial cell powered by the continuous polymerization of actin at one pole of the cell.
Identifier: GO:0070358
Synonyms: cell motility by actin tail formation
Parent terms: is a cell motility
Aspect: biological process
Evidence codes: IEA electronic annotation

Genes annotated directly (1):
- ENAH (ENAH actin regulator): involved in, IEA
